Organism: Homo sapiens
Source: Human Phenotype Ontology gene annotations

Genes with this phenotype in their diseases (13):
- ADAMTSL2 (ADAMTS like 2): geleophysic dysplasia 1 (OMIM:231050)
- GNPTAB (N-acetylglucosamine-1-phosphate transferase subunits alpha and beta): mucolipidosis type III, alpha/beta (OMIM:252600)
- GUSB (glucuronidase beta): mucopolysaccharidosis type 7 (OMIM:253220)
- IDUA (alpha-L-iduronidase): Hurler syndrome (OMIM:607014)
- MAF (MAF bZIP transcription factor): Aymé-Gripp syndrome (ORPHA:1272, occasional)
- MTX2 (metaxin 2): mandibuloacral dysplasia progeroid syndrome (OMIM:619127, 1/7)
- OBSL1 (obscurin like cytoskeletal adaptor 1): 3M syndrome 2 (OMIM:612921, 1/1)
- PLOD3 (procollagen-lysine,2-oxoglutarate 5-dioxygenase 3): bone fragility with contractures, arterial rupture, and deafness (OMIM:612394, 1/1)
- POP1 (POP1 ribonuclease P/MRP subunit): anauxetic dysplasia 2 (OMIM:617396, 1/1)
- RMRP (RNA component of mitochondrial RNA processing endoribonuclease): anauxetic dysplasia 1 (OMIM:607095, 1/2)
- SLC17A5 (solute carrier family 17 member 5): free sialic acid storage disease, infantile form (OMIM:269920)
- TRIM37 (tripartite motif containing 37): mulibrey nanism (OMIM:253250, 38/42); Mulibrey nanism (ORPHA:2576, very frequent)
- VPS33A (VPS33A core subunit of CORVET and HOPS complexes): mucopolysaccharidosis-plus syndrome (OMIM:617303, 1/2)

Phenotype: J-shaped sella turcica
A deformity of the sella turcica whereby the sella extends further anterior than normal such that the anterior clinoid process appears to overhang it, giving the appearance of the letter J on imaging of the skull.
Identifier: HP:0002680
Synonyms: Hour glass shaped hypophysial fossa; Hour glass shaped pituitary fossa; Hour glass shaped sella turcica; J-shaped sella; Omega shaped sella turcica
Parent terms: is a Deformed sella turcica
